Disease: multiple epiphyseal dysplasia 5
Species: Mus musculus
Database: Alliance of Genome Resources disease annotations
Description: A multiple epiphyseal dysplasia that has material basis in heterozygous mutation in the MATN3 gene on chromosome 2p24.
Identifier: DOID:0070299
Synonyms: BHMED; bilateral hereditary microepiphyseal dysplasia; EDM5; multiple epiphyseal dysplasia, MATN3-related; MULTIPLE EPIPHYSEAL DYSPLASIA TYPE 5
Parent terms: is a autosomal dominant disease; is a multiple epiphyseal dysplasia
Evidence codes: IEA electronic annotation; TAS traceable author statement

Associated genes (1):
- Matn3 (matrilin 3): implicated via orthology, IEA based on MATN3 (Hsa) | implicated, TAS (Matn3<tm1Mbri>) PMID:17517694
